Organism: Homo sapiens
Source: Probes & Drugs

Targets (4):
- DRD2 (dopamine receptor D2): biochemical pActivity 5.8
- HTR2A (5-hydroxytryptamine receptor 2A): cellular pActivity 4.68
- HTR2B (5-hydroxytryptamine receptor 2B): cellular pActivity 4.92
- PKM (pyruvate kinase M1/2): biochemical pActivity 5.15

Compound: LIDAMIDINE
